# granular corneal dystrophy 1

Organism: Xenopus laevis
Source: Alliance of Genome Resources disease annotations
Evidence codes: IEA electronic annotation

A granular corneal dystrophy that is characterized by recurrent erosions and gray crumb-like opacification located in the cornea, proteinaceous rock candy-like deposits in the anterior stroma and subepithelium, and progressive vision loss later in life as deposits move into the central vision, and has material basis in autosomal dominant inheritance of heterozygous mutation of transforming growth factor beta-induced gene located in chromosome 5q31.1, which encodes keratoepithelin. Abnormalities lead to increased protein deposition and disruption of the corneal surface.

Associated genes (2):
- tgfbi.L (transforming growth factor beta induced L homeolog): implicated via orthology, IEA based on TGFBI (Hsa)
- tgfbi.S (transforming growth factor beta induced S homeolog): implicated via orthology, IEA based on TGFBI (Hsa)

Identifier: DOID:0080530
Synonyms: CDGG1; corneal dystrophy granular type; Corneal dystrophy punctate or nodular; GCD1; Granular Corneal Dystrophy, Type I; Groenouw type I corneal dystrophy
Parent terms: is a granular corneal dystrophy
